mast cell granule
Mus musculus, Gene Ontology annotations

Coarse, bluish-black staining cytoplasmic granules, bounded by a plasma membrane and found in mast cells and basophils. Contents include histamine, heparin, chondroitin sulfates, chymase and tryptase.

Identifier: GO:0042629
Parent terms: is a lysosome
Aspect: cellular component
Evidence codes: IBA biological aspect of ancestor; IDA direct assay; IEA electronic annotation; ISO sequence orthology

Genes annotated directly (7):
- Akr1b1 (aldo-keto reductase family 1 member B): located in, ISO
- Anxa1 (annexin A1): located in, ISO
- Clnk (cytokine-dependent hematopoietic cell linker): located in, IDA PMID:10744659
- Cxcr2 (C-X-C motif chemokine receptor 2): located in, IEA; ISO
- Nppa (natriuretic peptide type A): located in, ISO; IEA
- Srgn (serglycin): is active in, IBA | located in, IDA PMID:15231821
- Tpsab1 (tryptase alpha/beta 1): located in, IDA PMID:9064323; IDA PMID:9395536
